negative regulation of feeding behavior
Homo sapiens, Gene Ontology annotations

Any process that stops, prevents or reduces the frequency, rate or extent of feeding behavior.

Identifier: GO:2000252
Synonyms: negative regulation of behavioral response to food; negative regulation of behavioural response to food; negative regulation of feeding behaviour
Parent terms: is a negative regulation of behavior; is a regulation of feeding behavior
Regulates: negatively regulates feeding behavior
Child terms with annotated genes: negative regulation of eating behavior (6)
Aspect: biological process
Evidence codes: IDA direct assay; IEA electronic annotation

Genes annotated directly (1):
- INS (insulin): involved in, IDA PMID:17957153

Genes annotated directly: involved in, IEA (4):
MC4R, NMU, RETN, UCN

Further genes annotated to more specific terms (5):
- PYY (peptide YY)
- CARTPT (CART prepropeptide)
- NPSR1 (neuropeptide S receptor 1)
- NAPEPLD (N-acyl phosphatidylethanolamine phospholipase D)
- NPY2R (neuropeptide Y receptor Y2)
